microRNA set: Nol11
Species: Mus musculus
Database: miEAA, miRTarBase mature

microRNAs (4):
- mmu-miR-686
- mmu-miR-331-3p
- mmu-miR-3473c
- mmu-miR-883a-5p
